# axillary bud meristem, shoot system meristem

Organism: Oryza sativa
Source: Plant Cell Marker DataBase
Tissue: shoot system meristem

Markers, experimental evidence (5):
- LOC4342080 (leucine-rich repeat receptor-like kinase protein FLORAL ORGAN NUMBER1): PMID 31048024
- LOC_Os03g51690: PMID 25841039
- LOC_Os04g56780: PMID 25841039
- LOC4344233 (ethylene-responsive transcription factor FZP-like): PMID 32152046, 33450933
- LOC_Os04g51000: PMID 18305171

Plant Ontology: PO:0000232
